Transcription factor: RFX6 (regulatory factor X6)
Species: Homo sapiens
Database: ChEA3, ARCHS4 co-expression library
Content: the 300 genes whose expression follows the factor's most closely across public RNA-seq samples

Co-expressed genes (300):
GCG, CHGB, SCG5, SLC30A8, TTR, PCSK2, TM4SF4, SCGN, CPE, SCG2, ISL1, PEMT, PAM, ERO1B, PTPRN, NEUROD1, NAA20, FAP, QPCT, RAB3B, SLC7A2, ENPP2, ELAPOR1, TUSC3, LOXL4,
PAX6, TMEM176B, GC, ARFGEF3, GAD2, PAPSS2, SLC7A8, PARM1, SCG3, HEPACAM2, CYSTM1, GPX3, SLC38A4, CFC1B, RIN2, KCNA5, PLCXD3, GCH1, GPR119, CD99, MYO3A, SSR4, RGS4, G6PC2, TPD52,
ELL2, KCNK16, UCN3, PDK4, SYNGR4, PCSK1, ABCC8, CFC1, NOL4, MBOAT4, TMEM59, KCNMB2, AKAIN1, MOB1B, DNAJC12, CACNB2, LRP11, TMEM236, ANXA7, GLS, TTC39A, BEX1, FAM174B, TMED4, ENPP5,
CASR, MTMR7, SAR1B, CNTN4, PTPRN2, PDX1, MCOLN3, RPH3AL, HMGCLL1, PCSK1N, F10, EGR4, ERLN, SEC22B, NKX2-2, PLCE1, SLC7A14, CD46, WNT4, CHST9, CPNE3, TENT5A, RNASEK, VWA5A, C2CD4B,
SCGB2A1, USH1C, NR0B1, PHTF2, TMOD1, SLC16A12, TUNAR, C2CD4A, SEC11C, A1CF, TVP23B, SIM1, GOLM2, TSPAN2, TMEM61, DYNLT3, SSR1, CNTN1, FFAR1, TMEM176A, GNAS, KL, RIMBP2, RAP1GAP2, PALS2,
VWA5B2, ATP6AP2, KCNJ6, CNNM1, LMBRD1, EPHX2, FXYD2, SLC39A9, ST18, HADH, FXYD6-FXYD2, SSX2IP, RIIAD1, GOLT1A, TTC8, SSTR1, SSTR3, FNDC3A, SERTAD4BP, ICA1, ALDH1A1, EPCAM, MAN1A1, EGFEM1P, RIPPLY2,
TMEM200A, ST8SIA3, SMIM24, PAK3, TSPYL1, ARRDC4, ARHGAP1, WFS1, KCNK3, FAM167A, RNF128, SPINT2, ARX, CEP126, CRYBA2, REEP3, LCLAT1, DZIP3, SLC36A4, CMTM8, ARL1, PDK3, RCAN3, SLC41A2, TOM1L1,
TMX4, ABCA5, RRAGD, ACVR1C, HSD17B14, HOOK1, SURF4, PRXL2C, PDE3B, SYNJ2BP, TMEM14A, OCLN, PTEN, CPNE8, SMIM22, SH3GL2, EDN3, PLAGL1, HSD17B12, KCNB2, ATP6V1D, SYT7, ENAM, EDARADD, NKX6-1,
MAFB, PER2, RGS17, DNAJC3, SPCS1, KDF1, MRAP2, ZDHHC2, ASXL3, PDXDC2P, RGS9, YIPF6, MAP3K15, KIAA0319, SLC35G2, MARVELD2, BEX2, CDC50B, GCK, HIGD1A, GSTO2, NPAS4, GCNT4, MRLN, SAMD5,
PPP1R1A, NUPR2, CADPS, PCBD1, GNAI1, INS, GCNT1, SSTR2, SLC35F3, PFKFB2, PCDH17, VPS37A, NEURL1, CREB3L2, PRELID3B, AMER3, RAB3C, IER3IP1, FAM76A, TRIQK, SCP2, UNC79, SHISAL2B, MPC2, TMEM17,
SEC24D, ZBTB41, GABRB3, RCAN2, PRDX3, CBX6, USP2, GRIA3, FSTL5, FAM131C, FEV, FOXA2, CTBS, ZKSCAN1, PIGP, GPR142, PHKG1, STX1A, VPS41, NPC1L1, TMED8, TMEM263, CLU, RAI2, PTPN3,
ADGRG2, GDA, KCNMA1, ENTPD3, CRYZ, THAP5, GIPR, CDC42BPA, SEC31A, SLC2A13, RGPD5, GNG4, CXXC4, ETFDH, HTR1F, DSTN, PNPO, APH1B, QDPR, MEI4, ABHD15, MLXIPL, SERTM1, MUC13, CSNK1A1
